Organism: Homo sapiens
Source: Harmonizome dataset GO Molecular Function Annotations 2025
Set type: molecular function
Association: gene-molecular function associations from curated gene annotations
Measurement: association by literature curation

Genes (123):
- ACE (angiotensin I converting enzyme)
- ACE2 (angiotensin converting enzyme 2)
- ADAM10 (ADAM metallopeptidase domain 10)
- ADAM11 (ADAM metallopeptidase domain 11)
- ADAM12 (ADAM metallopeptidase domain 12)
- ADAM15 (ADAM metallopeptidase domain 15)
- ADAM17 (ADAM metallopeptidase domain 17)
- ADAM18 (ADAM metallopeptidase domain 18)
- ADAM19 (ADAM metallopeptidase domain 19)
- ADAM2 (ADAM metallopeptidase domain 2)
- ADAM20 (ADAM metallopeptidase domain 20)
- ADAM21 (ADAM metallopeptidase domain 21)
- ADAM22 (ADAM metallopeptidase domain 22)
- ADAM23 (ADAM metallopeptidase domain 23)
- ADAM28 (ADAM metallopeptidase domain 28)
- ADAM29 (ADAM metallopeptidase domain 29)
- ADAM30 (ADAM metallopeptidase domain 30)
- ADAM32 (ADAM metallopeptidase domain 32)
- ADAM33 (ADAM metallopeptidase domain 33)
- ADAM7 (ADAM metallopeptidase domain 7)
- ADAM8 (ADAM metallopeptidase domain 8)
- ADAM9 (ADAM metallopeptidase domain 9)
- ADAMDEC1 (ADAM like decysin 1)
- ADAMTS1 (ADAM metallopeptidase with thrombospondin type 1 motif 1)
- ADAMTS10 (ADAM metallopeptidase with thrombospondin type 1 motif 10)
- ADAMTS12 (ADAM metallopeptidase with thrombospondin type 1 motif 12)
- ADAMTS13 (ADAM metallopeptidase with thrombospondin type 1 motif 13)
- ADAMTS14 (ADAM metallopeptidase with thrombospondin type 1 motif 14)
- ADAMTS15 (ADAM metallopeptidase with thrombospondin type 1 motif 15)
- ADAMTS16 (ADAM metallopeptidase with thrombospondin type 1 motif 16)
- ADAMTS17 (ADAM metallopeptidase with thrombospondin type 1 motif 17)
- ADAMTS18 (ADAM metallopeptidase with thrombospondin type 1 motif 18)
- ADAMTS19 (ADAM metallopeptidase with thrombospondin type 1 motif 19)
- ADAMTS2 (ADAM metallopeptidase with thrombospondin type 1 motif 2)
- ADAMTS20 (ADAM metallopeptidase with thrombospondin type 1 motif 20)
- ADAMTS3 (ADAM metallopeptidase with thrombospondin type 1 motif 3)
- ADAMTS4 (ADAM metallopeptidase with thrombospondin type 1 motif 4)
- ADAMTS5 (ADAM metallopeptidase with thrombospondin type 1 motif 5)
- ADAMTS6 (ADAM metallopeptidase with thrombospondin type 1 motif 6)
- ADAMTS7 (ADAM metallopeptidase with thrombospondin type 1 motif 7)
- ADAMTS8 (ADAM metallopeptidase with thrombospondin type 1 motif 8)
- ADAMTS9 (ADAM metallopeptidase with thrombospondin type 1 motif 9)
- ADAMTSL2 (ADAMTS like 2)
- AFG3L2 (AFG3 like matrix AAA peptidase subunit 2)
- ANPEP (alanyl aminopeptidase, membrane)
- ASTL (astacin like metalloendopeptidase)
- BMP1 (bone morphogenetic protein 1)
- BRCC3 (BRCA1/BRCA2-containing complex subunit 3)
- CHMP1A (charged multivesicular body protein 1A)
- CLCA1 (chloride channel accessory 1)
- CLCA2 (chloride channel accessory 2)
- CLCA4 (chloride channel accessory 4)
- COPS5 (COP9 signalosome subunit 5)
- COPS6 (COP9 signalosome subunit 6)
- DPEP1 (dipeptidase 1)
- ECE1 (endothelin converting enzyme 1)
- ECEL1 (endothelin converting enzyme like 1)
- EEF1AKMT4-ECE2 (EEF1AKMT4-ECE2 readthrough)
- EIF3F (eukaryotic translation initiation factor 3 subunit F)
- EIF3H (eukaryotic translation initiation factor 3 subunit H)
- ERAP1 (endoplasmic reticulum aminopeptidase 1)
- ERAP2 (endoplasmic reticulum aminopeptidase 2)
- IDE (insulin degrading enzyme)
- KEL (Kell metallo-endopeptidase (Kell blood group))
- KLK6 (kallikrein related peptidase 6)
- LAP3 (leucine aminopeptidase 3)
- LNPEP (leucyl and cystinyl aminopeptidase)
- MBTPS2 (membrane bound transcription factor peptidase, site 2)
- MEP1A (meprin A subunit alpha)
- MEP1B (meprin A subunit beta)
- METAP1 (methionyl aminopeptidase 1)
- METAP1D (methionyl aminopeptidase type 1D, mitochondrial)
- METAP2 (methionyl aminopeptidase 2)
- MIPEP (mitochondrial intermediate peptidase)
- MMEL1 (membrane metalloendopeptidase like 1)
- MMP1 (matrix metallopeptidase 1)
- MMP10 (matrix metallopeptidase 10)
- MMP11 (matrix metallopeptidase 11)
- MMP12 (matrix metallopeptidase 12)
- MMP13 (matrix metallopeptidase 13)
- MMP14 (matrix metallopeptidase 14)
- MMP15 (matrix metallopeptidase 15)
- MMP16 (matrix metallopeptidase 16)
- MMP17 (matrix metallopeptidase 17)
- MMP19 (matrix metallopeptidase 19)
- MMP2 (matrix metallopeptidase 2)
- MMP21 (matrix metallopeptidase 21)
- MMP23B (matrix metallopeptidase 23B)
- MMP24 (matrix metallopeptidase 24)
- MMP25 (matrix metallopeptidase 25)
- MMP26 (matrix metallopeptidase 26)
- MMP27 (matrix metallopeptidase 27)
- MMP28 (matrix metallopeptidase 28)
- MMP3 (matrix metallopeptidase 3)
- MMP7 (matrix metallopeptidase 7)
- MMP8 (matrix metallopeptidase 8)
- MMP9 (matrix metallopeptidase 9)
- MPND (MPN domain containing)
- MYSM1 (Myb like, SWIRM and MPN domains 1)
- NLN (neurolysin)
- NRDC (nardilysin convertase)
- NUDT16 (nudix hydrolase 16)
- OMA1 (OMA1 zinc metallopeptidase)
- PAPPA (pappalysin 1)
- PAPPA2 (pappalysin 2)
- PHEX (phosphate regulating endopeptidase X-linked)
- PITRM1 (pitrilysin metallopeptidase 1)
- PMPCB (peptidase, mitochondrial processing subunit beta)
- PRPF8 (pre-mRNA processing factor 8)
- PRSS2 (serine protease 2)
- PSMD14 (proteasome 26S subunit, non-ATPase 14)
- PSMD7 (proteasome 26S subunit, non-ATPase 7)
- RCE1 (Ras converting CAAX endopeptidase 1)
- RNPEP (arginyl aminopeptidase)
- SPG7 (SPG7 matrix AAA peptidase subunit, paraplegin)
- SPRTN (SprT-like N-terminal domain)
- THOP1 (thimet oligopeptidase 1)
- TLL1 (tolloid like 1)
- TLL2 (tolloid like 2)
- TMPRSS6 (transmembrane serine protease 6)
- TRABD2A (TraB domain containing 2A)
- TRABD2B (TraB domain containing 2B)
- ZMPSTE24 (zinc metallopeptidase STE24)

Gene list: metallopeptidase activity
Catalysis of the hydrolysis of peptide bonds by a mechanism in which water acts as a nucleophile, one or two metal ions hold the water molecule in place, and charged amino acid side chains are ligands for the metal ions. (Gene Ontology, GO_0008237)
Link: http://amigo.geneontology.org/amigo/term/GO:0008237
